Organism: Homo sapiens
Source: Harmonizome dataset GeneRIF Biological Term Annotations
Set type: biological term
Association: gene-biological term associations from literature-supported statements describing functions of genes
Measurement: association by literature curation

Genes (7):
POT1 TOP1 AGO2 CD4 EIF2AK2 ACD SACS

Set: protozoan
